# dopaminergic neuron axon guidance

Organism: Bos taurus
Source: Gene Ontology annotations
Aspect: biological process
Evidence codes: IEA electronic annotation

The chemotaxis process that directs the migration of an axon growth cone of a dopaminergic neuron to a specific target site in response to a combination of attractive and repulsive cues.

Genes annotated directly (1):
- VANGL2 (VANGL planar cell polarity protein 2): involved in, IEA

Further genes annotated to more specific terms (1):
WNT5A

Identifier: GO:0036514
Synonyms: DA axon guidance; dopaminergic axon guidance; mdDA axon guidance
Parent terms: is a axon guidance
Child terms with annotated genes: chemorepulsion of dopaminergic neuron axon (1)
